microRNA set: GO0045124 regulation of bone resorption
Species: Mus musculus
Database: miEAA, miRWalk GO mature

microRNAs (14):
- mmu-miR-103-3p
- mmu-miR-128-3p
- mmu-miR-137-3p
- mmu-miR-149-5p
- mmu-miR-155-5p
- mmu-miR-15a-5p
- mmu-miR-17-5p
- mmu-miR-223-3p
- mmu-miR-24-3p
- mmu-miR-301b-3p
- mmu-miR-34b-5p
- mmu-miR-541-5p
- mmu-miR-758-3p
- mmu-miR-9-5p
